GO term: elastic fiber assembly
Species: Rattus norvegicus
Database: Gene Ontology annotations
Description: Assembly of the extracellular matrix fibers that enables the matrix to recoil after transient stretching.
Identifier: GO:0048251
Synonyms: elastic fibre assembly; elastin fiber assembly; elastin fibre assembly
Parent terms: is a extracellular matrix assembly; is a supramolecular fiber organization
Aspect: biological process
Evidence codes: IBA biological aspect of ancestor; IEA electronic annotation; IMP mutant phenotype; ISO sequence orthology; ISS sequence or structural similarity; TAS traceable author statement

Genes annotated directly (13):
- Emilin1 (elastin microfibril interfacer 1): involved in, IEA; ISO
- Fbln5 (fibulin 5): involved in, ISS; IBA; ISO
- Col3a1 (collagen type III alpha 1 chain): involved in, ISO
- Ltbp4 (latent transforming growth factor beta binding protein 4): involved in, ISO
- Myh11 (myosin heavy chain 11): involved in, ISO
- Lox (lysyl oxidase): acts upstream of or within, ISO | involved in, IMP PMID:16432278
- Mfap4 (microfibril associated protein 4): involved in, IBA; IEA; ISO
- Fbn1 (fibrillin 1): involved in, IEA; ISO
- Efemp2 (EGF-like fibulin extracellular matrix protein 2): acts upstream of or within, ISO | involved in, IBA; IEA; ISO
- Eln (elastin): involved in, TAS PMID:10090127
- Thsd4 (thrombospondin type 1 domain containing 4): acts upstream of or within, ISO
- Tnxb (tenascin XB): involved in, IEA; ISO
- Atp7a (ATPase copper transporting alpha): acts upstream of or within, ISO
